Transcription factor: nhr-6 (Nuclear hormone receptor family member nhr-6)
Species: Caenorhabditis elegans
Database: TFLink, small- and large-scale evidence

Targets (1778):
aagr-2, aagr-3, aak-2, aakb-2, aakg-4, aakg-5, aars-2, aat-3, aat-4, aat-7, abcf-2, abhd-11.2, abhd-12, abhd-3.2, abi-1, abtm-1, abu-13, acbp-6, acdh-1, acdh-11, acdh-13, acdh-9, acin-1, acl-6, aco-2,
acs-19, acs-2, act-1, act-2, act-3, acy-1, acy-3, ada-2, adah-1, adr-1, agef-1, ags-3, agt-2, aha-1, ahcy-1, ahsa-1, ain-1, aip-1, aipl-1, ajm-1, aka-1, akap-17A, akt-2, alg-2, alg-5,
algn-13, algn-14, algn-5, algn-6, alh-8, alh-9, allo-1, alx-1, ama-1, amt-4, anc-1, angl-1, ani-1, ant-1.1, apa-2, apb-1, ape-1, apm-1, aps-1, aps-2, aps-3, aqp-10, aqp-9, arf-1, arf-5,
arf-6, ari-1.1, ari-1.4, ari-2, arl-3, arl-8, arle-14, arp-11, arrd-19, arrd-7, arrd-8, arv-1, arx-6, arx-7, asb-2, asg-2, ash-2, atad-3, atf-6, atfs-1, atg-16.1, atg-16.2, atg-18, atg-9, atg9,
atm-1, atp-1, atp-2, atp-3, atp-5, attf-2, attf-3, atx-2, ave-1, baf-1, bag-1, bath-36, bath-38, bath-39, bath-42, bca-1, bca-2, bcat-1, bckd-1A, bcl-7, bet-2, bir-1, bir-2, bli-4, bli-6,
bmk-1, bmy-1, bra-1, bra-2, brc-1, bre-4, btb-9, btbd-10, btf-1, bub-1, C51G7.1, calf-1, calu-2, cap-1, cap-2, capg-1, capg-2, car-1, cas-1, cash-1, cav-2, cbp-1, ccar-1, ccch-1, ccch-3,
cccp-1, ccdc-47, ccnk-1, cct-1, cct-2, cct-5, cct-6, cct-7, cct-8, ccz-1, cdap-2, cdc-14, cdc-48.1, cdc-50.B, cdc-6, cdc-73, cdk-1, cdk-11.2, cdk-12, cdk-4, cdk-5, cdk-7, cdk-9, cdkr-3, cdt-1,
cebp-1, cebp-2, cec-1, cec-5, ceclc-5, ced-5, ced-9, ceh-38, ceh-39, cel-1, cep-1, cept-2, cest-17, cey-4, cfim-1, cgh-1, chaf-1, chaf-2, chat-1, chch-3, chd-7, chin-1, chk-1, chmp-7, chst-1,
chtl-1, chup-1, cic-1, cids-2, cisd-3.1, cit-1.1, cit-1.2, cJTB-like, ckb-4, cki-1, clc-1, clec-104, clec-150, clec-170, clec-186, clec-265, clec-4, clec-53, clec-66, clec-72, clec-78, clec-87, clh-5, clic-1, clp-2,
clp-4, clpp-1, clsp-1, clu-1, cmt-1, cnb-1, cnk-1, cnnm-2, cnp-3, cnx-1, coa-3, coa-5, cogc-2, coh-1, coh-3, col-10, col-117, col-167, col-185, col-2, col-38, col-71, col-72, col-8, com-1,
copb-2, copd-1, copg-1, copz-1, cor-1, cox-10, cox-14, cox-16, cox-4, cox-5A, cox-5B, cox-6B, cox-6C, cpf-1, cpf-2, cpi-1, cpi-2, cpn-3, cpr-3, cpsf-1, cpt-2, crh-1, cri-2, crn-1, crn-4,
crt-1, csb-1, ctf-4, cts-1, cul-2, cul-3, cul-4, cup-14, cup-2, cutl-23, cwc-15, cyb-1, cyb-3, cyc-1, cyc-2.1, cyd-1, cye-1, cyk-3, cyk-4, cyl-1, cyn-1, cyn-10, cyn-11, cyn-3, cyn-4,
cyn-5, cyn-7, cyn-8, cyp-13A5, cyp-33C6, cyp-33C7, cysl-2, cytb-5.1, czw-1, dad-1, daf-15, daf-22, daf-31, dagl-2, dao-4, dbt-1, dcap-1, dcp-66, ddb-1, ddp-1, ddx-15, ddx-17, ddx-19, dgat-2, dhhc-10,
dhhc-14, dhhc-4, dhhc-7, dhhc-9, dhs-1, dhs-11, dhs-2, dhs-25, dhs-8, dhs-9, did-2, din-1, disl-2, dlat-1, dlc-1, dld-1, dlg-1, dli-1, dna-2, dnc-1, dnc-2, dnc-4, dnj-11, dnj-12, dnj-13,
dnj-14, dnj-16, dnj-19, dnj-22, dnj-28, dnj-29, dnj-9, dnsn-1, dod-6, dohh-1, dot-1.1, dpl-1, dpm-3, dpy-11, dpy-22, dpy-23, dpy-27, dpy-30, drap-1, drh-3, drr-2, dsh-2, dvc-1, dve-1, dyf-2,
dyn-1, eaf-1, ears-2, eas-1, eat-16, eat-6, edc-4, eea-1, eef-1A.1, eef-1B.1, eef-1B.2, eef-1G, eef-2, eel-1, efl-1, efr-3, egas-1, egg-5, egl-10, egl-27, egl-30, egl-4, egl-45, egli-1, ego-1,
ego-2, egrh-2, eif-1, eif-1.A, eif-2Bbeta, eif-2Bdelta, eif-2Bepsilon, eif-2Bgamma, eif-3.B, eif-3.C, eif-3.E, eif-3.H, eif-3.I, eif-3.J, eif-6, ekl-1, ekl-4, ekl-5, ekl-6, elb-1, elo-9, elp-1, elt-2, emb-1, emb-4,
emb-5, emr-1, endu-1, enpl-1, ent-2, ent-6, enu-3.1, eor-2, epc-1, epg-6, epg-7, epg-9, epn-1, erfa-3, ergi-3, erh-1, eri-12, eri-5, erp-44.1, ess-2, ethe-1, exc-15, exo-1, exoc-7, exos-2,
exos-4.1, exos-7, exos-8, fah-1, fahd-1, fan-1, farl-11, fars-1, fau-1, fbp-1, fbxa-105, fbxa-128, fbxa-153, fbxa-176, fbxa-190, fbxa-209, fbxa-219, fbxa-24, fbxa-25, fbxa-3, fbxa-37, fbxa-74, fbxa-76, fbxa-77, fbxa-90,
fbxa-99, fbxb-58, fbxb-72, fbxb-85, fbxc-19, fbxc-29, fbxc-33, fbxc-54, fce-2, fib-1, fic-1, figl-1, fil-2, fip-4, fipr-17, fkb-1, fkb-2, fkb-6, FKBP-2, fkh-6, fkh-7, flap-1, fld-1, fntb-1, fos-1,
frg-1, frm-10, frm-2, ftt-2, fubl-3, fum-1, fust-1, fzo-1, fzy-1, gap-3, gas-1, gasr-8, gbas-1, gcn-1, gcn-2, gcy-11, gcy-33, gdh-1, gei-14, gei-6, gex-3, gfi-3, gid-8, git-1, glb-4,
glit-1, glr-6, gly-5, gly-7, gly-9, gmeb-1, gmn-1, gmps-1, gna-1, gob-1, gpa-1, gpa-17, gpa-9, gpap-1, gpb-1, gpr-1, gpx-5, grk-1, grld-1, gsa-1, gsp-2, gsr-1, gss-1, gst-27, gst-38,
gst-42, gstk-1, gtbp-1, gtsf-1, guk-1, gut-2, gyf-1, hach-1, haf-3, haf-4, haf-7, har-1, hars-1, hat-1, hcp-1, hcp-3, hcp-4, hcp-6, hda-1, hda-11, hda-6, hecd-1, hel-1, hex-2, hex-3,
hgap-1, hgap-2, hgrs-1, hil-3, hil-4, him-10, him-17, him-19, hint-3, his-1, his-2, his-24, his-3, his-4, his-48, his-72, hlh-11, hlh-30, hmg-1.1, hmg-1.2, hmg-11, hmg-12, hmg-4, hmg-6, hmgs-1,
hmp-1, hmr-1, hop-1, hphd-1, hpo-10, hpo-18, hpo-8, hpo-9, hpr-17, hpr-9, hrg-1, hrpa-1, hrpf-1, hrpf-2, hrpk-1, hrpr-1, hrpu-1, hrpu-2, hsb-1, hsp-1, hsp-110, hsp-3, hsp-43, hsp-6, hsp-60,
hsp-90, hsr-9, hst-2, hst-6, htz-1, hum-5, hum-8, hut-1, hxk-2, hxk-3, hyl-2, hyls-1, iars-1, icd-1, icd-2, idha-1, idhb-1, idhg-1, ifb-2, ifc-2, ifd-2, ife-2, ife-3, ife-4, ifet-1,
iff-1, iff-2, ifo-1, ift-81, ify-1, ikke-1, ile-1, ile-2, ilkp-1, ima-1, ima-2, ima-3, imb-1, imb-2, imb-3, immt-1, imp-2, imp-3, impt-1, inf-1, ins-39, ints-1, ints-2, ints-4, ints-5,
inx-12, inx-15, inx-16, inx-7, ipla-2, ipla-3, ipla-6, ippk-1, ire-1, iscu-1, islo-1, isp-1, isy-1, itsn-1, ivns-1, jhdm-1, jmjd-1.2, jmjd-4, jtr-1, jun-1, kbp-3, kbp-4, kel-1, kel-3, kgb-1,
kin-1, kin-20, kin-3, klc-1, kle-2, klp-11, klp-15, klp-18, klp-7, knl-1, knl-3, kreg-1, krr-1, kup-1, kvs-3, kxd-1, lact-9, larp-1, lec-1, lec-10, lec-4, lec-9, lem-2, lem-3, lem-4,
lep-2, let-383, let-504, let-522, let-526, let-607, let-630, let-70, let-711, let-721, let-99, lev-11, lev-9, lgc-25, lgg-1, lgg-2, lgl-1, lid-1, lido-7, lig-1, lig-4, lin-13, lin-17, lin-23, lin-25,
lin-28, lin-35, lin-36, lin-38, lin-40, lin-42, lin-45, lin-46, lin-49, lin-5, lin-53, lin-54, lin-61, lin-66, lin-7, lin-9, lipl-5, lit-1, lmd-2, lmp-1, lmtr-3, lnp-1, lonp-1, lpd-2, lpd-7,
lpd-9, lrk-1, lron-10, lron-8, lsm-5, lsm-7, lst-5, lst-6, lsy-13, lsy-2, ltah-1.1, maa-1, mab-10, mab-20, madf-10, madf-11, madf-8, madf-9, maea-1, mafr-1, mai-2, mak-2, malt-1, manf-1, mans-3,
mask-1, mat-1, math-33, math-46, max-2, mbf-1, mbk-1, mboa-2, mboa-3, mboa-7, mca-2, mccc-1, mcd-1, mcm-10, mcm-2, mcm-3, mcm-4, mcm-5, mcm-7, mcrs-1, mdf-1, mdf-2, mdh-2, mdl-1, mdt-1.2,
mdt-19, mdt-22, mdt-6, mec-10, mek-1, mek-5, mekk-3, mel-46, memb-1, mep-1, mes-1, mes-2, mes-4, mesp-1, met-1, metl-1, metl-2, metl-9, metr-1, mev-1, mex-1, mff-2, mib-1, mics-1, micu-1,
mif-1, mif-3, mif-4, mig-22, mig-38, mig-5, misc-1, mix-1, miz-1, mlcd-1, mma-1, moag-4, mob-3, mog-1, mog-3, mog-4, mom-1, mpdu-1, mppb-1, mpz-3, mpz-5, mrck-1, mre-11, mrg-1, mrp-5,
mrpl-12, mrpl-15, mrpl-16, mrpl-17, mrpl-18, mrpl-20, mrpl-23, mrpl-28, mrpl-32, mrpl-34, mrpl-35, mrpl-37, mrpl-39, mrpl-40, mrpl-44, mrpl-45, mrpl-47, mrpl-49, mrpl-55, mrpl-9, mrps-10, mrps-12, mrps-16, mrps-17, mrps-18C,
mrps-21, mrps-31, mrps-34, mrps-35, mrps-6, mrps-7, mrt-2, mtch-1, mtcu-2, mtm-3, mtm-5, mtss-1, mtx-1, mus-101, mut-15, mut-16, mut-7, mxl-3, myrf-1, mys-4, nac-3, nap-1, nape-1, nas-10, nasp-2,
natb-1, natc-1, nath-10, nbet-1, ncbp-1, ncr-1, ncs-2, ndc-80, ndk-1, nduf-2.2, nduf-7, nduf-9, ndx-6, nefr-1, nep-26, nex-1, nex-2, nfx-1, nfya-1, nfyc-1, nhl-2, nhr-112, nhr-119, nhr-12, nhr-13,
nhr-130, nhr-133, nhr-142, nhr-143, nhr-154, nhr-173, nhr-178, nhr-184, nhr-190, nhr-206, nhr-207, nhr-212, nhr-213, nhr-228, nhr-25, nhr-255, nhr-256, nhr-273, nhr-291, nhr-32, nhr-47, nhr-49, nhr-50, nhr-56, nhr-58,
nhr-65, nhr-68, nhr-79, nifk-1, nipa-1, nipi-3, nlp-40, nlp-76, nmad-1, nmat-2, nmgp-1, nmt-1, noca-1, nog-1, nol-10, nol-56, nol-58, nola-3, nono-1, nop-1, nos-3, npp-1, npp-10, npp-12, npp-13,
npp-14, npp-15, npp-16, npp-18, npp-19, npp-21, npp-22, npp-25, npp-3, npp-5, npp-6, npp-7, npp-8, nra-2, nrd-1, nrde-2, nrde-4, nrfl-1, nsf-1, nspc-17, nstp-6, nstp-8, nsun-1, nsun-5, ntl-11,
ntl-2.1, nuaf-1, nucb-1, num-1, nuo-1, nuo-3, nurf-1, nxf-1, nxt-1, oac-32, oga-1, ogt-1, orc-1, orc-3, orc-5, osgl-1, osta-3, ostf-4, otub-2, otub-4, pab-1, pabp-2, pafo-1, pals-22, pals-24,
panl-3, paqr-1, par-2, par-3, par-5, pas-1, pas-3, pas-4, pas-6, pas-7, pash-1, pat-4, patr-1, pbrm-1, pbs-1, pbs-2, pbs-3, pbs-7, pcaf-1, pch-2, pck-2, pcmd-1, pcn-1, pcp-1, pcrg-1,
pcs-1, pde-12, pdhk-2, pdi-1, pdi-3, pdi-6, pdp-1, pdr-1, peb-1, pelo-1, pept-1, perm-3, pes-5, pes-9, pfd-1, pfd-3, pfd-6, pgam-5, pges-2, pgph-3, pha-4, phb-1, phb-2, phip-1, phm-2,
pho-11, pid-3, pif-1, pifk-1B, pig-1, piga-1, pigb-1, pigl-1, pigx-1, piit-1, piki-1, pinn-1, pisy-1, pix-1, pkc-3, plc-2, plc-4, plk-1, plp-2, plpp-1.3, plrg-1, pmk-3, pms-2, pnn-1, pola-1,
pole-1, pole-4, polh-1, polk-1, polq-1, ppfr-1, ppfr-2, ppfr-4, ppgn-1, pph-4.1, pph-4.2, pph-5, ppk-3, ppm-1.A, ppm-1.G, ppm-1.H, ppm-2, pqbp-1.1, pqn-20, pqn-21, pqn-27, pqn-41, pqn-51, pqn-59, pqn-68,
pqn-70, pqn-71, pqn-80, pqn-87, pqn-92, praf-3, prcc-1, pri-2, prmt-1, prmt-9, pro-1, pro-3, prp-19, prp-31, prp-8, prpf-4, prx-1, prx-13, prx-19, psf-1, ptrn-1, puf-12, puf-9, pus-1, pvf-1,
qars-1, rab-11.1, rab-14, rab-18, rab-3, rab-39, rab-5, rab-7, rab-8, rabx-5, rack-1, rad-23, rad-50, rad-51, rad-54.L2, rae-1, ragc-1, ral-1, ran-1, ran-2, ran-3, ran-4, ran-5, rbbp-5, rbc-2,
rbd-1, rbg-1, rbg-2, rbg-3, rbm-12, rbm-25, rbm-3.1, rbm-3.2, rbm-39, rbm-5, rbm-7, rbmx-2, rbx-1, rbx-2, rcq-5, rde-10, rde-2, rde-3, rde-4, rde-8, rec-1, reps-1, rfc-4, rfl-1, rfp-1,
rft-2, rga-2, rga-8, rha-1, rheb-1, rhy-1, rib-2, ric-19, ril-1, riok-1, riok-2, rme-1, rme-4, rme-6, rmh-2, rnf-1, rnf-121, rnh-2, rnp-2, rnp-6, rnr-1, rocf-1, rod-1, rom-1, rom-4,
romo-1, rpa-2, rpac-19, rpb-10, rpb-11, rpb-3, rpb-4, rpb-5, rpb-6, rpb-7, rpl-10a, rpl-11.1, rpl-11.2, rpl-12, rpl-13, rpl-14, rpl-15, rpl-17, rpl-18, rpl-18A, rpl-19, rpl-21, rpl-22, rpl-23, rpl-23A.2,
rpl-24, rpl-26, rpl-28, rpl-29, rpl-3, rpl-30, rpl-31, rpl-32, rpl-34, rpl-35, rpl-35A, rpl-36, rpl-36A, rpl-37A, rpl-38, rpl-39, rpl-4, rpl-41.2, rpl-5, rpl-6, rpl-7, rpl-7A, rpl-8, rpl-9, rpn-11,
rpn-12, rpn-13, rpn-2, rpn-3, rpn-5, rpn-6.1, rpn-8, rpn-9, rpoa-12, rps-10, rps-11, rps-12, rps-13, rps-14, rps-15, rps-15A, rps-17, rps-18, rps-19, rps-20, rps-21, rps-23, rps-24, rps-25, rps-26,
rps-27, rps-27A, rps-28, rps-29, rps-3, rps-3A, rps-4, rps-5, rps-6, rps-7, rps-8, rpsa-1, rpt-1, rpt-2, rpt-3, rpt-4, rpt-6, rrsr-1, rsa-1, rsa-2, rskd-1, rsl-24D1, rsp-1, rsp-2, rsp-3,
rsp-5, rsp-6, rsp-7, rsp-8, rsr-1, rsr-2, rsu-1, rtcb-1, rtfo-1, ruvb-2, sam-4, san-1, sar-1, sars-1, sars-2, sas-4, sas-5, sas-6, sav-1, sax-1, sax-2, scav-3, scav-6, scc-1, scc-2,
scl-2, scm-1, sco-1, scpl-3, scyl-1, sdc-1, sdc-2, sdc-3, sdha-1, sdhd-1, sdpn-1, sdz-1, sdz-35, sec-12, sec-16A.2, sec-24.1, sec-3, sec-31, sec-61.A, sec-61.B, sec-61.G, seip-1, sel-1, sel-10, sel-5,
sel-9, selt-1.1, sep-1, serp-1.1, set-16, set-17, set-2, set-21, set-26, set-4, sftb-1, sftd-3, sgt-1, shc-1, sid-1, simr-1, sin-3, sip-1, sir-2.1, sir-2.2, ska-1, ska-3, skih-2, slc-25A32, slc-25A42,
slcr-46.3, slrp-1, sly-1, sma-1, sma-2, sma-9, smc-3, smc-5, smc-6, smcl-1, smg-8, smgl-1, smgl-2, smp-1, smr-1, sms-3, smu-1, smu-2, sna-2, snf-6, snfc-5, snpc-1.1, snpc-3.4, snpn-1, snr-2,
snr-3, snr-4, snr-6, snrp-40.1, snt-2, snu-23, snx-1, soc-2, sod-1, sod-2, sop-2, sop-3, sor-3, spas-1, spat-1, spat-2, spc-1, spcs-1, spcs-2, spd-1, spd-2, spd-5, spdl-1, spe-39, spe-48,
spe-9, spg-7, spk-1, spn-4, spp-13, spp-2, spp-3, spp-6, spp-8, spr-2, spsb-1, sptf-2, sptl-2, sqd-1, sqv-3, srd-4, sre-1, sre-23, srh-16, srh-166, srh-170, srh-2, srh-35, srh-89, sri-39,
sri-5, srp-7, SRP54, srpa-68, srpa-72, srr-10, sru-48, srv-1, srz-56, srz-62, ssb-1, ssup-72, sta-1, stam-1, stc-1, sti-1, stip-1, sto-4, str-12, str-60, strl-1, strm-1, sucl-1, suco-1, suds-3,
sup-26, sup-35, sup-36, sup-37, supr-1, sur-2, sur-7, swp-1, sws-1, swsn-1, swsn-2.2, swsn-3, swsn-6, swt-4, syd-2, syf-2, sym-2, sym-3, sym-4, symk-1, syp-2, syp-4, sys-1, syx-5, szy-20,
taf-10, taf-11.3, taf-12, taf-3, taf-4, taf-6.2, taf-8, tag-123, tag-124, tag-234, tag-266, tag-267, tag-280, tag-281, tag-30, tag-322, tag-325, tag-335, tag-340, tag-342, tag-353, tag-65, tald-1, tasp-1, tat-4,
tax-6, tba-2, tba-4, tba-7, tbb-1, tbc-11, tbc-14, tbc-20, tbcb-1, tbg-1, tcer-1, tctn-1, teg-1, tfg-1, tftc-1, tgn-38, thoc-2, thoc-3, thoc-5, thoc-7, tiar-1, tim-1, timm-23, tin-13, tin-9.1,
tin-9.2, tir-1, tmbi-4, tmed-10, tmem-107, tnt-2, toe-2, tom-1, tomm-20, top-2, tos-1, tost-1, tpp-2, tram-1, trap-1, trap-2, trap-3, tre-1, trm-1, trm-2A, trpa-1, trpp-9, trr-1, try-3, try-5,
tsfm-1, tsn-1, tsp-13, ttc-37, ttc-4, ttc-7, tth-1, ttll-4, ttm-1, ttx-7, tub-2, tufm-1, tufm-2, twk-10, twk-13, twk-33, twk-5, txbp-3, txdc-9, tyr-3, uaf-2, uba-1, uba-2, uba-5, ubc-12,
ubc-18, ubc-19, ubc-25, ubc-3, ubc-6, ubc-7, ubc-9, ubh-4, ubl-5, ubq-2, ubql-1, ubr-4, ubr-5, ubxn-2, ubxn-3, ubxn-6, ucr-1, ucr-2.1, ucr-2.2, ufbp-1, ufd-2, ufd-3, uggt-1, ugt-20, ugt-33,
ulp-4, umps-1, unc-108, unc-112, unc-115, unc-14, unc-16, unc-37, unc-40, unc-45, unc-50, unc-59, unc-60, unc-61, unc-69, unc-73, unc-76, unc-85, unc-94, unk-1, urm-1, usip-1, usp-14, usp-3, usp-33,
vab-10, vab-23, valv-1, vamp-7, vamp-8, vars-1, vbh-1, vdac-1, vha-1, vha-12, vha-13, vha-14, vha-15, vha-16, vha-17, vha-8, vha-9, vig-1, vnut-1, vpr-1, vps-15, vps-24, vps-25, vps-28, vps-32.1,
vps-33.1, vps-33.2, vps-35, vps-37, vps-4, vps-45, vps-50, vps-51, vps-60, vrp-1, vwa-8, W01C8.5, wago-4, wapl-1, wdfy-3, wdr-20, wdr-46, wdr-48, wdr-5.3, wee-1.3, wht-3, wip-1, wrm-1, wts-1, wve-1,
wwp-1, xbp-1, xbx-6, xdh-1, xnd-1, xnp-1, xpa-1, Y74C10AM.1, yars-2, zen-4, zfh-2, zfp-1, zfp-3, zhit-1, zip-12, zip-2, zip-4, zipt-2.3, zipt-9, znf-207, znf-598, znfx-1, ztf-13, ztf-17, ztf-3,
ztf-7, zwl-1, zyg-1
